# defense response to protozoan

Organism: Mus musculus
Source: Gene Ontology annotations
Aspect: biological process
Evidence codes: IBA biological aspect of ancestor; IDA direct assay; IEA electronic annotation; IGI genetic interaction; IMP mutant phenotype; ISO sequence orthology

Reactions triggered in response to the presence of a protozoan that act to protect the cell or organism.

Genes annotated directly (41):
- Arg1 (arginase, liver): involved in, IMP PMID:19360123
- Batf (basic leucine zipper transcription factor, ATF-like): involved in, IMP PMID:22992524
- Batf2 (basic leucine zipper transcription factor, ATF-like 2): involved in, IMP PMID:22992524
- Bcl3 (B cell leukemia/lymphoma 3): acts upstream of or within, IMP PMID:9009202
- Bpgm (2,3-bisphosphoglycerate mutase): acts upstream of or within, IMP (occurs in erythrocyte) PMID:32966787
- Ccdc88b (coiled-coil domain containing 88B): involved in, IMP PMID:25403443
- Cd37 (CD37 antigen): acts upstream of or within, IGI with Tspan32 PMID:20709950
- Cd40 (CD40 antigen): acts upstream of or within, IDA PMID:19047410
- Enpp1 (ectonucleotide pyrophosphatase/phosphodiesterase 1): involved in, IMP PMID:29259245
- Gbp10 (guanylate-binding protein 10): acts upstream of or within, IDA PMID:18025219
- Gbp2 (guanylate binding protein 2): acts upstream of or within, IDA PMID:18025219 | involved in, IBA
- Gbp2b (guanylate binding protein 2b): acts upstream of or within, IDA PMID:18025219 | involved in, IBA
- Gbp3 (guanylate binding protein 3): acts upstream of or within, IDA PMID:18025219 | involved in, IBA
- Gbp4 (guanylate binding protein 4): involved in, IBA
- Gbp6 (guanylate binding protein 6): acts upstream of or within, IDA PMID:18025219 | involved in, IBA
- Gbp7 (guanylate binding protein 7): acts upstream of or within, IDA PMID:18025219; IMP PMID:21551061 | involved in, IMP PMID:31964735; IBA
- Gbp9 (guanylate-binding protein 9): acts upstream of or within, IDA PMID:18025219
- Hras (Hras proto-oncogene, GTPase): acts upstream of or within, IMP PMID:21444916
- Ifng (interferon gamma): acts upstream of or within, IDA PMID:19050265; IMP PMID:9348310
- Igtp (interferon gamma induced GTPase): involved in, IMP PMID:10639151; IMP PMID:11500431; IDA PMID:12438372; IDA PMID:18765738
- Iigp1 (interferon inducible GTPase 1): involved in, IDA PMID:16304607
- Il10 (interleukin 10): acts upstream of or within, IDA PMID:19047410
- Il12a (interleukin 12a): acts upstream of or within, IDA PMID:19047410; IDA PMID:19050265; IGI with Il12b PMID:9348310
- Il12b (interleukin 12b): acts upstream of or within, IDA PMID:19050265; IGI with Il12a PMID:9348310; IMP PMID:9348310
- Il4 (interleukin 4): acts upstream of or within, IMP PMID:7927664
- Il4ra (interleukin 4 receptor, alpha): acts upstream of or within, IMP PMID:7927664
- Il6 (interleukin 6): acts upstream of or within, IMP PMID:17109471
- Irf4 (interferon regulatory factor 4): involved in, IMP PMID:22992524; IEA
- Irf8 (interferon regulatory factor 8): acts upstream of or within, IMP PMID:9348310 | involved in, IEA
- Irf9 (interferon regulatory factor 9): involved in, IEA
- Irgm2 (immunity-related GTPase family M member 2): involved in, IDA PMID:18772884; IDA PMID:34078740; IDA PMID:34338548
- Lyst (lysosomal trafficking regulator): acts upstream of or within, IMP PMID:6218091
- Myd88 (myeloid differentiation primary response gene 88): involved in, IMP (occurs in cholangiocyte) PMID:17660297
- Nkg7 (natural killer cell group 7 sequence): involved in, IDA PMID:32839608; IEA; ISO
- Nras (Nras proto-oncogene, GTPase): acts upstream of or within, IMP PMID:21444916
- Pf4 (platelet factor 4): involved in, IMP PMID:23245326
- Slc11a1 (solute carrier family 11 (proton-coupled divalent metal ion transporters), member 1): acts upstream of or within, IMP PMID:606434; IMP PMID:7561513; IMP PMID:8033407
- Tgtp1 (T cell specific GTPase 1): involved in, IDA PMID:20109161
- Tgtp2 (T cell specific GTPase 2): involved in, IDA PMID:20109161
- Tlr12 (toll-like receptor 12): acts upstream of or within, IMP PMID:19050265
- Tspan32 (tetraspanin 32): acts upstream of or within, IGI with Cd37 PMID:20709950

Identifier: GO:0042832
Synonyms: defence response to pathogenic protozoa; defence response to protozoa; defence response to protozoon; defense response to pathogenic protozoa; defense response to protozoa; defense response to protozoon
Parent terms: is a response to protozoan; is a defense response to other organism
